Organism: Schizosaccharomyces pombe
Source: Gene Ontology annotations
Aspect: biological process
Evidence codes: IBA biological aspect of ancestor

Genes annotated directly (1):
- SPOM_SPBC1778.03C (NADH pyrophosphatase): involved in, IBA

GO term: NAD+ catabolic process
The chemical reactions and pathways resulting in the breakdown of nicotinamide adenine dinucleotide (NAD+), a coenzyme that interconverts with its reduced form, NADH, in many redox and catabolic reactions.
Identifier: GO:0019677
Synonyms: NAD (oxidized) catabolic process; NAD (oxidized) catabolism; NAD (reduced) catabolic process; NAD (reduced) catabolism; NAD breakdown; NAD catabolic process
Parent terms: is a purine nucleotide catabolic process; is a pyridine nucleotide catabolic process; is a NAD+ metabolic process
